molting cycle process
Caenorhabditis elegans, Gene Ontology annotations

A multicellular organismal process involved in the periodic casting off and regeneration of an outer covering of cuticle, feathers, hair, horns, skin.

Identifier: GO:0022404
Parent terms: is a multicellular organismal process; part of molting cycle
Child terms with annotated genes: ecdysis, collagen and cuticulin-based cuticle (15)
Aspect: biological process
Evidence codes: IMP mutant phenotype

Genes annotated directly (2):
- lin-29 (C2H2-type domain-containing protein;Zinc finger transcription factor lin-29): involved in, IMP PMID:21862562; IMP PMID:32223899
- mab-10 (NAB transcription cofactor mab-10): involved in, IMP PMID:21862562

Further genes annotated to more specific terms (15):
- myrf-1 (Myelin regulatory factor homolog 1, N-terminal)
- vps-34 (Phosphatidylinositol 3-kinase catalytic subunit type 3)
- grh-1 (GRHL1/CP2 C-terminal domain-containing protein;Grainyhead-like protein 1 homolog;Grh/CP2 DB domain-containing protein)
- nas-37 (Zinc metalloproteinase nas-37)
- mlt-4 (ANK_REP_REGION domain-containing protein)
- lrp-1 (Low-density lipoprotein receptor-related protein)
- zmp-2 (Matrix metalloproteinase-B)
- mlt-2 (ANK_REP_REGION domain-containing protein)
- cpz-1 (Cathepsin Z-1)
- gsr-1 (Glutathione reductase, mitochondrial)
- apl-1 (Amyloid-beta-like protein)
- trxr-1 (Thioredoxin reductase 1;thioredoxin-disulfide reductase)
- acn-1 (Inactive angiotensin-converting enzyme-related protein)
- mlt-3 (SAM domain-containing protein)
- imp-2 (Intramembrane protease 2)
